Organism: Drosophila melanogaster
Source: Alliance of Genome Resources disease annotations
Evidence codes: IEA electronic annotation

Associated genes (1):
- Sox100B (Sox100B): implicated via orthology, IEA based on SOX9 (Hsa)

Disease: 46,XY sex reversal 10
A 46 XY sex reversal characterized by an XY karyotype, phenotypically female genitalia and failure to develop secondary sexual characteristics at puberty including menstruation that has material basis in heterozygous deletion of a region upstream of the SOX9 gene on chromosome 17q24.
Identifier: DOID:0111775
Synonyms: chromosome 17q24 deletion syndrome; SRXY10
Parent terms: is a autosomal dominant disease; is a chromosomal deletion syndrome; is a 46,XY complete gonadal dysgenesis
